GO term: threonine-type endopeptidase activity
Species: Dictyostelium discoideum
Database: Gene Ontology annotations
Description: Catalysis of the hydrolysis of internal peptide bonds in a polypeptide chain by a mechanism in which the hydroxyl group of a threonine residue at the active center acts as a nucleophile.
Identifier: GO:0004298
Synonyms: threonine endopeptidase activity
Parent terms: is a endopeptidase activity; is a threonine-type peptidase activity
Aspect: molecular function
Evidence codes: IBA biological aspect of ancestor; IEA electronic annotation

Genes annotated directly (1):
- DDB_G0283269 (hypothetical protein): enables, IEA; IBA

Genes annotated directly: enables, IEA (4):
- psmB6 (20S proteasome subunit beta-6)
- psmB5 (20S proteasome subunit beta-5)
- DDB_G0269282 (hypothetical protein)
- psmB7 (20S proteasome subunit beta-7)
